# protein maturation (GO:0051604)

Organism: Danio rerio
Source: FishEnrichr library GO Biological Process 2018
Set type: genes annotated to a Gene Ontology biological process

Genes (38):
- aebp1a (AE binding protein 1a)
- aga (aspartylglucosaminidase)
- aph1b (aph-1B gamma-secretase subunit)
- asrgl1 (asparaginase and isoaspartyl peptidase 1)
- cpda (carboxypeptidase D, a)
- cpdb (carboxypeptidase D, b)
- cpe (carboxypeptidase E)
- cpm (carboxypeptidase M)
- cpn1 (carboxypeptidase N subunit 1)
- cpxm1a (carboxypeptidase X, M14 family member 1a)
- cpxm1b (carboxypeptidase X, M14 family member 1b)
- cpz (carboxypeptidase Z)
- isca1 (iron-sulfur cluster assembly 1)
- isca2 (iron-sulfur cluster assembly 2)
- lias (lipoic acid synthetase)
- lipt2 (lipoyl(octanoyl) transferase 2)
- lmf2a (lipase maturation factor 2a)
- lmf2b (lipase maturation factor 2b)
- lonp2 (lon peptidase 2, peroxisomal)
- mms19 (MMS19 homolog, cytosolic iron-sulfur assembly component)
- nfu1 (NFU1 iron-sulfur cluster scaffold homolog (S. cerevisiae))
- pmpca (peptidase, mitochondrial processing subunit alpha)
- pmpcb (peptidase, mitochondrial processing subunit beta)
- pop5 (POP5 homolog, ribonuclease P/MRP subunit)
- psen1 (presenilin 1)
- rhbdf1a (rhomboid 5 homolog 1a (Drosophila))
- rhbdf1b (rhomboid 5 homolog 1b (Drosophila))
- si:ch1073-459j12
- si:ch211-256m1
- si:dkey-103j14
- tasp1 (taspase, threonine aspartase, 1)
- tysnd1 (trypsin like peroxisomal matrix peptidase 1)
- uqcrc1 (ubiquinol-cytochrome c reductase core protein 1)
- uqcrc2a (ubiquinol-cytochrome c reductase core protein 2a)
- uqcrc2b (ubiquinol-cytochrome c reductase core protein 2b)
- zgc:110319 (zgc:110319)
- zgc:114200 (zgc:114200)
- zgc:153169 (zgc:153169)
